Set: HP_ABNORMAL_RETINAL_NERVE_FIBER_LAYER_MORPHOLOGY
Species: Homo sapiens
Database: MSigDB 2026.2.Hs, Human Phenotype Ontology
Description: Abnormal retinal nerve fiber layer morphology. A structural abnormality of the retinal nerve fiber layer []
Exact source: HP:0020119

Members (21):
MT-CYB, PDGFRB, FAS, SACS, OPA1, MT-ATP6, DNAJC30, MT-ND2, MT-ND1, MT-CO3, PTPN22, MT-ND5, MT-ND4L, FDXR, MT-CO1, MT-ND4, NDUFS2, HLA-DRB1, CYP27A1, AFG3L2, MT-ND6
